# Kartagener syndrome

Organism: Mus musculus
Source: Rat Genome Database disease ontology annotations
Evidence codes: IAGP association of genotype and phenotype; ISO sequence orthology

A primary ciliary dyskinesia that is characterized by sinusitis, bronchiectasis and situs inversus with dextrocardia resulting from dysfunction of the cilia during embryologic development.

Genes annotated directly (14):
- Mbl2 (mannose-binding lectin (protein C) 2): severity, ISO PMID:24753481
- Dnaaf19 (dynein axonemal assembly factor 19): ISO from CTD PMID:22581229
- Dnaaf4 (dynein axonemal assembly factor 4): ISO from CTD PMID:23872636
- Dnah5 (dynein, axonemal, heavy chain 5): IAGP from MouseDO; ISO from ClinVar PMID:11788826 | susceptibility, ISO PMID:11788826
- Dnah11 (dynein, axonemal, heavy chain 11): IAGP from MouseDO | susceptibility, ISO PMID:12142464
- Rsph1 (radial spoke head 1 homolog (Chlamydomonas)): ISO from ClinVar PMID:23993197
- Rsph4a (radial spoke head 4 homolog A (Chlamydomonas)): ISO from ClinVar PMID:24824133
- Kcnn4 (potassium intermediate/small conductance calcium-activated channel, subfamily N, member 4): ISO from ClinVar PMID:25741868
- Spag1 (sperm associated antigen 1): ISO from ClinVar PMID:24055112
- Dnai1 (dynein axonemal intermediate chain 1): IAGP from MouseDO; ISO from ClinVar PMID:11713099; ISO from CTD PMID:19675306 | susceptibility, ISO PMID:11231901
- Drc1 (dynein regulatory complex subunit 1): IAGP from MouseDO; ISO from CTD PMID:23354437; ISO from ClinVar PMID:25741868
- Ccdc40 (coiled-coil domain containing 40): ISO from ClinVar PMID:16199547; ISO from CTD PMID:21131974
- Dnaaf2 (dynein, axonemal assembly factor 2): ISO from ClinVar PMID:24498942
- Dnaaf3 (dynein, axonemal assembly factor 3): IAGP from MouseDO; ISO from CTD PMID:22387996

Genes annotated directly: IAGP from MouseDO (9):
- Dnai2 (dynein axonemal intermediate chain 2)
- Ccdc39 (coiled-coil domain containing 39)
- Foxj1 (forkhead box J1)
- Ciroz (ciliated left-right organizer protein containing ZP-N domains)
- Odad3 (outer dynein arm docking complex subunit 3)
- Odad2 (outer dynein arm docking complex subunit 2)
- Slit2 (slit guidance ligand 2)
- Ap1b1 (adaptor protein complex AP-1, beta 1 subunit)
- Daw1 (dynein assembly factor with WDR repeat domains 1)

Identifier: DOID:0050144
Synonyms: dextrocardia, bronchiectasis, and sinusitis; immotile cilia syndrome, Kartagener type; Kartagener's syndrome; Kartagener's Triad; Kartageners syndrome; Kartageners triad
Parent terms: is a Respiratory System Abnormalities; is a primary ciliary dyskinesia; is a bronchiectasis; is a dextrocardia
